Organism: Homo sapiens
Source: DGIdb

Targets (17):
- GABRA2 (gamma-aminobutyric acid type A receptor subunit alpha2): positive modulator; ChEMBL
- CYP3A4 (cytochrome P450 family 3 subfamily A member 4): DTC
- GABRB3 (gamma-aminobutyric acid type A receptor subunit beta3): positive modulator; ChEMBL
- GABRA6 (gamma-aminobutyric acid type A receptor subunit alpha6): positive modulator; ChEMBL
- GABRG2 (gamma-aminobutyric acid type A receptor subunit gamma2): positive modulator; ChEMBL
- GABRQ (gamma-aminobutyric acid type A receptor subunit theta): positive modulator; ChEMBL
- GABRA4 (gamma-aminobutyric acid type A receptor subunit alpha4): positive modulator; ChEMBL
- GABRA1 (gamma-aminobutyric acid type A receptor subunit alpha1): positive modulator; ChEMBL
- GABRG3 (gamma-aminobutyric acid type A receptor subunit gamma3): positive modulator; ChEMBL
- GABRB1 (gamma-aminobutyric acid type A receptor subunit beta1): positive modulator; ChEMBL
- GABRE (gamma-aminobutyric acid type A receptor subunit epsilon): positive modulator; ChEMBL
- GABRG1 (gamma-aminobutyric acid type A receptor subunit gamma1): positive modulator; ChEMBL
- GABRD (gamma-aminobutyric acid type A receptor subunit delta): positive modulator; ChEMBL
- GABRA3 (gamma-aminobutyric acid type A receptor subunit alpha3): positive modulator; ChEMBL
- GABRA5 (gamma-aminobutyric acid type A receptor subunit alpha5): positive modulator; ChEMBL
- GABRP (gamma-aminobutyric acid type A receptor subunit pi): positive modulator; ChEMBL
- GABRB2 (gamma-aminobutyric acid type A receptor subunit beta2): positive modulator; ChEMBL

Compound: THIOPENTAL SODIUM
